IFNL2 (Homo sapiens): relations recorded in MSigDB transcription factor motif sets

IFNL2 has its expression controlled by IRF1; IRF2; IRF8; REPIN1; STAT1; STAT2.